# Pontocerebellar hypoplasia type 5

Organism: Homo sapiens
Source: Enrichr library Rare Diseases GeneRIF Gene Lists
Set type: genes associated with a disease
Resource: https://www.ncbi.nlm.nih.gov/gene/about-generif

Genes (10):
- ATAD3A (ATPase family AAA domain containing 3A)
- ATAD3B (ATPase family AAA domain containing 3B)
- ATAD3C (ATPase family AAA domain containing 3C)
- EXOSC3 (exosome component 3)
- ITPR1 (inositol 1,4,5-trisphosphate receptor type 1)
- MFN1 (mitofusin 1)
- MFN2 (mitofusin 2)
- RARS2 (arginyl-tRNA synthetase 2, mitochondrial)
- SLC25A46 (solute carrier family 25 member 46)
- TSEN54 (tRNA splicing endonuclease subunit 54)
